digenic dyskeratosis congenita
Danio rerio, Alliance of Genome Resources disease annotations

A dyskeratosis congenita characterized by combination of mucocutaneous features including abnormal skin pigmentation, nail dystrophy, thin hair, and oral leukoplakia that has material basis in heterozygous mutation in the TYMS gene combined with a specific haplotype in the ENOSF1 gene, both of which reside on chromosome 18p11.

Identifier: DOID:0060984
Synonyms: DKCD; dyskeratosis congenita, digenic; TYMS-RELATED DISORDER
Parent terms: is a dyskeratosis congenita
Evidence codes: IEA electronic annotation

Associated genes (1):
- tyms (thymidylate synthetase): implicated via orthology, IEA based on TYMS (Hsa)
